Organism: Homo sapiens
Source: Orphanet rare diseases and associated genes

Associated genes (1):
- HMX1 (H6 family homeobox 1): disease-causing germline mutation(s) (loss of function), PMID:18423520 PMID:25574057

Disease: Oculoauricular syndrome, Schorderet type
Oculoauricular syndrome, Schorderet type is a rare, genetic developmental defect during embryogenesis syndrome characterized by various ophthalmic anomalies (including congenital microphthalmia, microcornea, cataract, anterior segment dysgenesis, ocular coloboma and early onset rod-cone dystrophy) and abnormal external ears (low-set pinna with crumpled helix, narrow intertragic incisures, abnormal bridge connecting the crus of the helix and the antihelix, narrow external acoustic meatus, and lobule aplasia).
Identifier: ORPHA:157962
Parent terms: is a Syndromic microphthalmia-anophthalmia-coloboma
